Kinase: SIK2 (salt inducible kinase 2)
Species: Homo sapiens
Database: KEA3, prePPI library
Content: binding partners predicted by PrePPI

Interacting proteins (388):
ABI1, ABL1, ABL2, ACVR1C, ADRB2, AHSG, AKT1, AKT2, AKT3, ALK, AMHR2, APP, APPL1, AR, ARAF, ARRB2, ATM, ATXN1, AURKA, AURKC, BAG2, BAIAP2, BCAR1, BCL2L1, BMPR2,
BMX, BRAF, BRCA1, BUB1B, CAMK1, CAMK1D, CAMK2A, CAMK2B, CAMK2D, CAMK2G, CAMK4, CAMKK1, CAMKK2, CASK, CBL, CCNA1, CCNA2, CCNB1, CCND1, CCND2, CCND3, CCNE1, CCNG1, CCNT1, CD8A,
CDC42BPA, CDK1, CDK13, CDK14, CDK15, CDK2, CDK3, CDK5, CDK7, CDK9, CDKN2A, CEP250, CFTR, CHEK1, CHUK, CILK1, CRTC2, CSNK1A1, CSNK1D, CSNK1E, CSNK2A1, CSNK2A2, CSNK2A3, CTNNB1, DAPK1,
DAPK2, DAPK3, DDR2, DYRK1A, DYRK1B, EGFR, EIF2AK2, EIF2AK3, EIF2AK4, EIF4EBP1, EIF4EBP2, EMD, ENPP1, EP300, EPHA1, EPHA10, EPHA2, EPHA3, EPHA4, EPHA5, EPHA6, EPHB2, EPHB6, ERBB2, ERBB3,
ERBB4, ERN1, ESR1, FBXW11, FGFR1, FGFR2, FGFR4, FOS, FOXC2, FOXO1, FOXO4, FRS2, FUS, FYN, GAB1, GABARAPL2, GHR, GNA12, GNAI2, GNAO1, GNAS, GNB1, GNB2, GNB3, GNB4,
GRB10, GRB14, GRB2, GRB7, GRK2, GRK5, GRK7, GSK3A, GSK3B, HDAC4, HDAC5, HDAC9, HIPK2, HIPK3, HNF4A, HSPA2, HSPA4, HSPA5, HSPA8, HSPB1, IGF1R, IGF2, IGFBP1, IKBKB, IKBKE,
IL1B, ILK, INPPL1, INS, INSR, IRAK1, IRS1, IRS2, JAK1, JAK2, JAK3, KALRN, KAT2B, KDR, KIDINS220, KIT, KSR1, KSR2, LATS1, LATS2, LCP2, LIMK1, LIMK2, LRP5, LRRK2,
LTK, LYN, MAP2K1, MAP2K3, MAP2K5, MAP2K6, MAP2K7, MAP3K1, MAP3K10, MAP3K11, MAP3K12, MAP3K13, MAP3K14, MAP3K2, MAP3K20, MAP3K3, MAP3K4, MAP3K5, MAP3K7, MAP3K8, MAP4K1, MAP4K3, MAP4K4, MAP4K5, MAPK1,
MAPK15, MAPK3, MAPK6, MAPK8, MAPK8IP1, MAPK8IP3, MAPKAPK2, MAPKAPK5, MARK2, MARK3, MARK4, MAST3, MATK, MET, MKNK1, MKNK2, MMS19, MTOR, MYLK, NCK1, NCK2, NEDD4, NEK11, NEK3, NEK6,
NEK9, NLK, NOTCH1, NRBP1, NTRK2, NUAK1, NUAK2, OBSCN, OXSR1, PAK1, PAK2, PAK4, PARP1, PDGFRA, PDGFRB, PDPK1, PEAK1, PHIP, PHKG1, PHKG2, PIK3R1, PIK3R3, PIK3R4, PIM1, PKN1,
PLK1, PLK2, PLK3, PLK5, PNCK, PPARA, PPARG, PPP2CA, PPP2R1A, PPP2R1B, PPP2R2A, PPP2R2B, PPP2R2C, PRKAA1, PRKAA2, PRKACA, PRKACB, PRKACG, PRKAR1A, PRKAR1B, PRKAR2A, PRKAR2B, PRKCA, PRKCB, PRKCD,
PRKCE, PRKCG, PRKCI, PRKCQ, PRKCZ, PRKD1, PRKD3, PRKDC, PRKG1, PRKX, PTK2, PTK2B, PTPN1, PTPN11, PTPN2, PTPRA, PTPRE, PTPRF, PTPRG, RAF1, RARA, RB1, RBL2, RELA, RET,
RHOQ, RIPK1, RIPK3, ROCK1, ROCK2, ROR1, RPE65, RPS6KA1, RPS6KA2, RPS6KA3, RPS6KA4, RPS6KA5, RPS6KB1, RPS6KC1, RXRA, RYK, SCAP, SCYL2, SGK1, SGK2, SGK3, SH2B2, SHC1, SHC3, SHROOM3,
SIK1, SIK3, SIRT1, SLC25A1, SLC25A13, SMAD2, SMAD3, SMARCC1, SNCA, SNRK, SOCS1, SOCS2, SOCS3, SOCS5, SOCS7, SORBS1, SQSTM1, SRC, SRPK2, STAT1, STAT3, STAT5A, STAT5B, STK11, STK25,
STK26, STK3, STK35, STK38L, STK4, STXBP4, SYK, TEC, TEK, TESK1, TGFBR1, TGFBR2, THRA, TLK2, TNKS, TRAF6, TRIB1, TRIB2, TRIB3, TRIM28, TSC1, TSC2, TSSK1B, TTBK2, TUBA4A,
ULK1, ULK2, VCP, WDTC1, WNK2, XPO1, YWHAB, YWHAE, YWHAG, YWHAQ, YWHAZ, ZEB2, ZNF106
